rno-miR-496-3p
Rattus norvegicus, miRDB v6.0

Method: targets predicted by MirTarget, scored from 50 to 100; a score above 80 is most likely real

Predicted targets, score 80 to 90 (22):
Abraxas1 Adss2 Etv1 Impa1 Kbtbd7 Klf3 Map3k7 Mdm2 Mmp16 Mon2 Mpzl1 Pno1 Ppm1l Rfx7 Rock2 Slc1a2 Slc34a2 Sox18 Spag6 Twf1 Wwc2 Zkscan8

Predicted targets, score 90 to 100 (13):
Noa1, Lipf, Rgs4, Sec14l1, Ppil1, Nedd1, Rin2, Tmem50a, Arid4b, Tbx15, Foxo1, Sepsecs, Degs2
